microRNA set: GO0016331 morphogenesis of embryonic epithelium
Species: Rattus norvegicus
Database: miEAA, miRWalk GO mature

microRNAs (1):
- rno-miR-494-3p
